Organism: Homo sapiens
Source: Harmonizome dataset GO Biological Process Annotations 2025
Set type: biological process
Association: gene-biological process associations from curated gene annotations
Measurement: association by literature curation

Genes (11):
- FUT4 (fucosyltransferase 4)
- FUT7 (fucosyltransferase 7)
- JAM3 (junctional adhesion molecule 3)
- KIF20B (kinesin family member 20B)
- NCKAP1L (NCK associated protein 1 like)
- NCOA3 (nuclear receptor coactivator 3)
- PGAP1 (post-GPI attachment to proteins inositol deacylase 1)
- RAC2 (Rac family small GTPase 2)
- RNASE1 (ribonuclease A family member 1, pancreatic)
- RTN4 (reticulon 4)
- SLAMF8 (SLAM family member 8)

Gene set: regulation of neutrophil migration
Any process that modulates the frequency, rate or extent of neutrophil migration. (Gene Ontology, GO_1902622)
Link: http://amigo.geneontology.org/amigo/term/GO:1902622
